Organism: Homo sapiens
Source: Enrichr library GeDiPNet 2023
Set type: genes associated with a disease
Resource: http://gedipnet.bicnirrh.res.in/

Genes (14):
- MAPT (microtubule associated protein tau)
- TREM2 (triggering receptor expressed on myeloid cells 2)
- PSEN1 (presenilin 1)
- CHMP2B (charged multivesicular body protein 2B)
- PSEN2 (presenilin 2)
- APP (amyloid beta precursor protein)
- ABCA7 (ATP binding cassette subfamily A member 7)
- APOE (apolipoprotein E)
- VCP (valosin containing protein)
- C9orf72 (C9orf72-SMCR8 complex subunit)
- PRNP (prion protein (Kanno blood group))
- GRN (granulin precursor)
- MAOB (monoamine oxidase B)
- TMEM106B (transmembrane protein 106B)

Set: Senile Plaques
